GO term: common bile duct development
Species: Rattus norvegicus
Database: Gene Ontology annotations
Description: The progression of the common bile duct over time, from its formation to the mature structure. The common bile duct is formed from the joining of the common hepatic duct running from the liver, and the cystic duct running from the gallbladder. The common bile duct transports bile from the liver and gallbladder to the intestine.
Identifier: GO:0061009
Synonyms: bile duct development; CBD development
Parent terms: is a tube development; is a animal gross anatomical part developmental process; part of hepaticobiliary system development
Child terms with annotated genes: intrahepatic bile duct development (3); hepatic duct development (1)
Aspect: biological process
Evidence codes: ISO sequence orthology

Genes annotated directly: acts upstream of or within, ISO (4):
- Hhex (hematopoietically expressed homeobox)
- Mks1 (MKS transition zone complex subunit 1)
- Hes1 (hes family bHLH transcription factor 1)
- Sox17 (SRY-box transcription factor 17)

Further genes annotated to more specific terms (3):
Gak, Notch2, Sox9
